Disease: familial atrial fibrillation 14
Species: Homo sapiens
Database: Rat Genome Database disease ontology annotations
Description: A familial atrial fibrillation that has material basis in heterozygous mutation in the SCN2B gene on chromosome 11q23.3.
Identifier: DOID:0061382
Synonyms: ATFB14; SCN2B-related condition
Parent terms: is a familial atrial fibrillation; is a autosomal dominant disease
Evidence codes: IAGP association of genotype and phenotype

Genes annotated directly (1):
- SCN2B (sodium voltage-gated channel beta subunit 2): IAGP from OMIM; IAGP from ClinVar PMID:16199547; IAGP from ClinVar PMID:17556197; 9 more
